Organism: Homo sapiens
Source: Enrichr library PFOCR Pathways 2023
Set type: genes read from a pathway figure of a published paper
Resource: https://pfocr.wikipathways.org/

Genes (85):
- RORA (RAR related orphan receptor A)
- CACNB2 (calcium voltage-gated channel auxiliary subunit beta 2)
- GNAS (GNAS complex locus)
- RXRA (retinoid X receptor alpha)
- F10 (coagulation factor X)
- PPARD (peroxisome proliferator activated receptor delta)
- ESR2 (estrogen receptor 2)
- CACNB3 (calcium voltage-gated channel auxiliary subunit beta 3)
- CACNB4 (calcium voltage-gated channel auxiliary subunit beta 4)
- CACNB1 (calcium voltage-gated channel auxiliary subunit beta 1)
- TRY10
- NOS2 (nitric oxide synthase 2)
- FLT3 (fms related receptor tyrosine kinase 3)
- CACNA2D3 (calcium voltage-gated channel auxiliary subunit alpha2delta 3)
- HTR2C (5-hydroxytryptamine receptor 2C)
- EDNRB (endothelin receptor type B)
- DHFR (dihydrofolate reductase)
- GNRHR (gonadotropin releasing hormone receptor)
- DRD2 (dopamine receptor D2)
- ACACB (acetyl-CoA carboxylase beta)
- NFKBIA (NFKB inhibitor alpha)
- HBA-A1
- REN (renin)
- CTSS (cathepsin S)
- CACNG1 (calcium voltage-gated channel auxiliary subunit gamma 1)
- LYZ (lysozyme)
- ACE (angiotensin I converting enzyme)
- POMC (proopiomelanocortin)
- PTGS1 (prostaglandin-endoperoxide synthase 1)
- KIT (KIT proto-oncogene, receptor tyrosine kinase)
- METAP2 (methionyl aminopeptidase 2)
- RARG (retinoic acid receptor gamma)
- PPARG (peroxisome proliferator activated receptor gamma)
- P2RY12 (purinergic receptor P2Y12)
- SLC12A1 (solute carrier family 12 member 1)
- MAPK14 (mitogen-activated protein kinase 14)
- MET (MET proto-oncogene, receptor tyrosine kinase)
- TRPV1 (transient receptor potential cation channel subfamily V member 1)
- NCOA2 (nuclear receptor coactivator 2)
- PRSS1 (serine protease 1)
- MAPK10 (mitogen-activated protein kinase 10)
- HBA1 (hemoglobin subunit alpha 1)
- TUBB1 (tubulin beta 1 class VI)
- ALB (albumin)
- RARB (retinoic acid receptor beta)
- HRH1 (histamine receptor H1)
- KDR (kinase insert domain receptor)
- PPARA (peroxisome proliferator activated receptor alpha)
- PTGDR2 (prostaglandin D2 receptor 2)
- LYZ2
- POR (cytochrome p450 oxidoreductase)
- ADGRD1 (adhesion G protein-coupled receptor D1)
- SHBG (sex hormone binding globulin)
- PLK1 (polo like kinase 1)
- MMP3 (matrix metallopeptidase 3)
- CHRM4 (cholinergic receptor muscarinic 4)
- PRKCB (protein kinase C beta)
- RPL3 (ribosomal protein L3)
- HBA-A2
- CTSK (cathepsin K)
- CAT (catalase)
- ITGB3 (integrin subunit beta 3)
- BCL2 (BCL2 apoptosis regulator)
- SMO (smoothened, frizzled class receptor)
- NFKB2 (nuclear factor kappa B subunit 2)
- ESRRG (estrogen related receptor gamma)
- REN1
- RARA (retinoic acid receptor alpha)
- VEGFA (vascular endothelial growth factor A)
- GABRP (gamma-aminobutyric acid type A receptor subunit pi)
- DRD4 (dopamine receptor D4)
- CYCS (cytochrome c, somatic)
- TACR3 (tachykinin receptor 3)
- PRKCA (protein kinase C alpha)
- EGF (epidermal growth factor)
- PDE4B (phosphodiesterase 4B)
- LYZ1
- SRC (SRC proto-oncogene, non-receptor tyrosine kinase)
- GABRA2 (gamma-aminobutyric acid type A receptor subunit alpha2)
- CACNA1S (calcium voltage-gated channel subunit alpha1 S)
- TOP2A (DNA topoisomerase II alpha)
- FECH (ferrochelatase)
- ADRB2 (adrenoceptor beta 2)
- FGFR2 (fibroblast growth factor receptor 2)
- APP (amyloid beta precursor protein)

Gene set: PMC6429383 F7
Study: PMC6429383
